# lipomatosis

Organism: Danio rerio
Source: Alliance of Genome Resources disease annotations
Evidence codes: IEA electronic annotation

A disorder characterized by the accumulation of encapsulated or unencapsulated tumor-like fatty tissue resembling LIPOMA.

Associated genes (2):
- cel.2 (carboxyl ester lipase, tandem duplicate 2): implicated via orthology, IEA based on CEL (Hsa)
- cel.1 (carboxyl ester lipase, tandem duplicate 1): implicated via orthology, IEA based on CEL (Hsa)

Further genes annotated to more specific terms (9):
- efl1 (elongation factor like GTPase 1)
- eif6 (eukaryotic translation initiation factor 6)
- mfn2 (mitofusin 2)
- pes1 (pescadillo ribosomal biogenesis factor 1)
- rpl3 (ribosomal protein L3)
- sbds (SBDS ribosome maturation factor)
- srp54 (signal recognition particle 54)
- tbl1xr1a (TBL1X/Y related 1a)
- tbl1xr1b (TBL1X/Y related 1b)

Identifier: DOID:3153
Synonyms: lipomatoses
Parent terms: is a lipid metabolism disorder; is a skin disease
Child terms with annotated genes: Shwachman-Diamond syndrome (6); Pierpont syndrome (2); multiple symmetric lipomatosis (1)
